otic vesicle (part 4 of 4)
Danio rerio, Alliance of Genome Resources curated wild-type expression

Epithelial sac present beside the fifth rhombomere; forms the semicircular canals dorsally and the otolith organs ventrally, and houses the acoustico-vestibular sensory epithelia (maculae) of hair cells. (Also see Anatomical Atlas entry for ear by T. Whitfield.)

Identifier: ZFA:0000051
Synonyms: otocyst; ov
Parent terms: is a anatomical entity; is a embryonic structure
Child terms with annotated genes: immature macula (17); otolith (31); otic vesicle protrusion (9)
Aspect: zebrafish anatomy

Genes expressed here, continued:
- traf4a: (Pharyngula:Prim-15, RNA in situ) PMID:15749085
- ncs1a: (Segmentation:26+ somites, RNA in situ); (Pharyngula:Prim-5, RNA in situ) PMID:15898063; 6 more
- dnm2a: (Segmentation:14-19 somites, RNA in situ) PMID:26842864
- spsb1: (Larval:Protruding-mouth, RNA in situ) PMID:19184407
- adamts16: (Larval:Protruding-mouth, RNA in situ) PMID:29625437; (Hatching:Long-pec, RNA in situ) PMID:29625437; 1 more
- cyp7a1: (Pharyngula:Prim-25, RNA in situ); (Hatching:Long-pec, RNA in situ); 5 more
- mbpa: (Larval:Protruding-mouth, RNA in situ) PMID:24082093
- dusp1: (Pharyngula:Prim-5, RNA in situ); (Segmentation:20-25 somites, RNA in situ); 1 more
- negr1: (Pharyngula:Prim-5, RNA in situ) PMID:38540422
- prmt7: (Pharyngula:Prim-5, RNA in situ) PMID:26186943
- notch1b: (Pharyngula:High-pec, RNA in situ); (Hatching:Long-pec, RNA in situ)
- fxyd6l: (Segmentation:20-25 somites, cDNA clone) PMID:17541769; (Pharyngula:Prim-5, cDNA clone) PMID:17541769; 1 more
- col2a1a: (Larval:Protruding-mouth, RNA in situ) PMID:39651757; (Larval:Protruding-mouth, RNA in situ) PMID:20102740; 12 more
- hsp90aa1.2: (Pharyngula:Prim-25, RNA in situ); (Pharyngula:Prim-15, RNA in situ)
- lnc.tie1: (Pharyngula:Prim-5, RNA in situ) PMID:19880500
- mpp7a: (Pharyngula:Prim-5, RNA in situ) PMID:10446262
- eaf1: (Hatching:Long-pec, RNA in situ) PMID:19380582; (Pharyngula:Prim-5, RNA in situ) PMID:19380582
- runx2a: (Larval:Protruding-mouth, RNA in situ) PMID:35762670
- tnfrsf19: (Hatching:Long-pec, RNA in situ) PMID:24466042; (Larval:Protruding-mouth, RNA in situ) PMID:24466042; 2 more
- six2b: (Segmentation:14-19 somites, RNA in situ) PMID:37952044
- cers3b: (Pharyngula:Prim-5, RNA in situ) PMID:23203913; (Hatching:Long-pec, RNA in situ) PMID:23203913; 1 more
- cyb5d1 (cytochrome b5 domain containing 1): (Segmentation:14-19 somites, RNA in situ) PMID:33875586; (Segmentation:26+ somites, RNA in situ); 3 more
- gli1: (Pharyngula:Prim-15, RNA in situ); (Pharyngula:High-pec, RNA in situ); 2 more
- asph: (Hatching:Long-pec, RNA in situ); (Pharyngula:High-pec, RNA in situ)
- btbd6b: (Pharyngula:Prim-15, RNA in situ); (Pharyngula:Prim-25, RNA in situ)
- dpysl2b: (Hatching:Long-pec, RNA in situ) PMID:16168718
- notch3: (Hatching:Long-pec, RNA in situ) PMID:28385905
- sox2: (Pharyngula:Prim-15, RNA in situ); (Hatching:Long-pec, RNA in situ); 12 more
- gfi1ab: (Pharyngula:Prim-5, RNA in situ) PMID:32814237
- plxnb2a.1: (Hatching:Long-pec, RNA in situ) PMID:20737504; (Larval:Protruding-mouth, RNA in situ) PMID:20737504
- edn1: (Pharyngula:Prim-5, RNA in situ) PMID:10934026; (Pharyngula:High-pec, RNA in situ) PMID:10934026; 3 more
- dnaaf4 (dynein axonemal assembly factor 4): (Pharyngula:Prim-25, RNA in situ); (Hatching:Long-pec, RNA in situ); 7 more
- irx5a (iroquois homeobox 5a): (Pharyngula:Prim-25, RNA in situ); (Pharyngula:High-pec, RNA in situ); 8 more
- tekt2: (Pharyngula:Prim-25, RNA in situ); (Pharyngula:Prim-5, RNA in situ); 3 more
- prdx6: (Larval:Day 4, RNA in situ) PMID:31727854
- calub: (Pharyngula:High-pec, RNA in situ); (Pharyngula:Prim-15, RNA in situ); 2 more
- smad6b: (Pharyngula:Prim-25, RNA in situ); (Hatching:Long-pec, RNA in situ); 5 more
- col4a6: (Pharyngula:Prim-25, RNA in situ) PMID:37002899; (Pharyngula:Prim-15, RNA in situ) PMID:23714752; 1 more
- vsig10: (Pharyngula:High-pec, RNA in situ); (Pharyngula:Prim-15, RNA in situ); 5 more
- zmynd10: (Segmentation:26+ somites, RNA in situ); (Segmentation:20-25 somites, RNA in situ); 5 more
- bmp4: (Pharyngula:Prim-5, RNA in situ) PMID:37510276; (Pharyngula:Prim-5, RNA in situ) PMID:9076679; 19 more
- vamp8: (Segmentation:26+ somites, RNA in situ); (Pharyngula:Prim-15, RNA in situ); 3 more
- npm1a: (Pharyngula:Prim-25, RNA in situ); (Pharyngula:Prim-15, RNA in situ); 5 more
- cby1: (Pharyngula:Prim-5, RNA in situ) PMID:33131181
- tbx2a (T-box transcription factor 2a): (Segmentation:26+ somites, RNA in situ); (Pharyngula:Prim-25, RNA in situ); 4 more
- id:ibd2799: (Pharyngula:Prim-5, RNA in situ)
- hhip: (Pharyngula:Prim-5, RNA in situ) PMID:19540935; (Larval:Protruding-mouth, RNA in situ) PMID:19540935; 2 more
- tsc2: (Pharyngula:Prim-5, RNA in situ) PMID:20959633
- adka: (Pharyngula:Prim-25, RNA in situ); (Pharyngula:Prim-15, RNA in situ)
- sgsm3: (Pharyngula:Prim-25, RNA in situ); (Pharyngula:Prim-5, RNA in situ); 3 more
- rrbp1a: (Pharyngula:High-pec, RNA in situ); (Hatching:Long-pec, RNA in situ)
- laptm4b: (Pharyngula:Prim-25, RNA in situ); (Hatching:Long-pec, RNA in situ); 5 more
- itgb6: (Pharyngula:Prim-25, RNA in situ); (Pharyngula:Prim-15, RNA in situ)
- dab2: (Hatching:Long-pec, RNA in situ) PMID:16638803; (Hatching:Long-pec, RNA in situ) PMID:22898784
- bdnf: (Larval:Day 4, RNA in situ) PMID:9641529; (Larval:Day 4, RNA in situ) PMID:36505516; 5 more
- rbpja: (Larval:Protruding-mouth, RNA in situ) PMID:28542524; (Hatching:Long-pec, RNA in situ) PMID:28542524
- hoxb5b: (Pharyngula:Prim-5, RNA in situ)
- prom1b: (Hatching:Long-pec, RNA in situ) PMID:20503380
- f3b: (Larval:Day 6, RNA in situ) PMID:29658397; (Larval:Day 5, RNA in situ) PMID:29658397; 1 more
- fscn2b (fascin actin-bundling protein 2, retinal b): (Segmentation:20-25 somites, RNA in situ); (Pharyngula:Prim-15, RNA in situ); 4 more
- slc52a3-2b: (Hatching:Long-pec, RNA in situ); (Pharyngula:High-pec, RNA in situ)
- epcam: (Pharyngula:Prim-5, RNA in situ); (Pharyngula:Prim-5, RNA in situ) PMID:21610158; 10 more
- eya1: (Segmentation:14-19 somites, RNA in situ) PMID:12070088; (Hatching:Long-pec, RNA in situ) PMID:20956555; 8 more
- lrrc23: (Segmentation:26+ somites, RNA in situ); (Pharyngula:Prim-5, RNA in situ); 1 more
- stm: (Segmentation:26+ somites, RNA in situ) PMID:17522161; (Segmentation:26+ somites, RNA in situ); 27 more
- kcnb1: (Pharyngula:Prim-5, RNA in situ) PMID:27729411; (Hatching:Long-pec, RNA in situ) PMID:27729411
- gcm2: (Hatching:Long-pec, RNA in situ) PMID:17011755
- tjp2a: (Larval:Day 4, RNA in situ) PMID:17632043; (Pharyngula:Prim-5, RNA in situ) PMID:17632043
- efhc2: (Pharyngula:Prim-25, RNA in situ) PMID:30349665; (Pharyngula:Prim-5, RNA in situ) PMID:30349665; 1 more
- lmx1a: (Hatching:Long-pec, RNA in situ) PMID:23942840; (Larval:Protruding-mouth, RNA in situ) PMID:23942840
- tbc1d10aa (TBC1 domain family, member 10Aa): (Larval:Day 5, RNA in situ) PMID:34843939; (Larval:Days 7-13, RNA in situ) PMID:34843939
- wnt11: (Pharyngula:Prim-25, RNA in situ)
- pcdh10a (protocadherin 10a): (Segmentation:20-25 somites, RNA in situ); (Segmentation:26+ somites, RNA in situ); 2 more
- dnaaf5: (Pharyngula:Prim-5, RNA in situ) PMID:42029186; (Segmentation:14-19 somites, RNA in situ) PMID:42029186; 1 more
- egr2b: (Larval:Protruding-mouth, RNA in situ) PMID:24082093
- ppp1caa: (Pharyngula:Prim-25, RNA in situ)
- eaf2 (ELL associated factor 2): (Pharyngula:Prim-5, RNA in situ) PMID:19380582; (Hatching:Long-pec, RNA in situ) PMID:19380582
- p4ha2: (Pharyngula:High-pec, RNA in situ); (Pharyngula:Prim-15, RNA in situ); 2 more
- oc90: (Hatching:Long-pec, RNA in situ) PMID:18000829; (Larval:Protruding-mouth, RNA in situ) PMID:18000829; 1 more
- aldh18a1 (aldehyde dehydrogenase 18 family, member A1): (Pharyngula:Prim-25, RNA in situ); (Pharyngula:Prim-15, RNA in situ); 2 more
- anxa11b: (Pharyngula:Prim-25, RNA in situ); (Pharyngula:Prim-15, RNA in situ); 2 more
- hes1: (Pharyngula:Prim-5, RNA in situ); (Segmentation:20-25 somites, RNA in situ); 1 more
- lman1: (Pharyngula:High-pec, RNA in situ); (Hatching:Long-pec, RNA in situ)
- ccn6: (Larval:Day 4, RNA in situ) PMID:17823661; (Hatching:Long-pec, RNA in situ) PMID:17823661; 1 more
- esr2a: (Pharyngula:Prim-5, RNA in situ) PMID:21199655
- foxj1b: (Segmentation:14-19 somites, RNA in situ) PMID:18956329; (Pharyngula:Prim-5, RNA in situ) PMID:19284996; 1 more
- abcc6a: (Pharyngula:Prim-5, RNA in situ) PMID:33383974
- irf7 (interferon regulatory factor 7): (Pharyngula:Prim-15, RNA in situ); (Larval:Protruding-mouth, RNA in situ) PMID:34779143; 7 more
- pak1: (Pharyngula:Prim-5, RNA in situ); (Segmentation:26+ somites, RNA in situ); 5 more
- pcna: (Pharyngula:Prim-5, RNA in situ) PMID:16378757; (Hatching:Long-pec, RNA in situ) PMID:16378757; 3 more
- rassf7b: (Segmentation:26+ somites, RNA in situ); (Pharyngula:Prim-5, RNA in situ); 5 more
- large1: (Pharyngula:Prim-15, RNA in situ) PMID:18632251
- aspm: (Hatching:Long-pec, RNA in situ) PMID:21620798
- fgf17: (Hatching:Long-pec, RNA in situ) PMID:19562753
- id2a: (Pharyngula:Prim-5, RNA in situ) PMID:16252281; (Hatching:Long-pec, RNA in situ) PMID:16252281
- odad4: (Pharyngula:Prim-5, RNA in situ); (Pharyngula:Prim-25, RNA in situ); 5 more
- myo10: (Segmentation:14-19 somites, RNA in situ) PMID:18078791
- tbx3a: (Pharyngula:Prim-5, RNA in situ) PMID:31488564
- enc3 (ectodermal-neural cortex 3): (Segmentation:26+ somites, RNA in situ); (Pharyngula:Prim-5, RNA in situ); 1 more
- slc26a2: (Pharyngula:Prim-5, RNA in situ) PMID:26375458
- lsr: (Segmentation:26+ somites, RNA in situ); (Pharyngula:Prim-15, RNA in situ); 5 more
- pou4f3: (Pharyngula:Prim-5, RNA in situ) PMID:32814237
- lamb4: (Pharyngula:Prim-5, RNA in situ) PMID:21246659; (Larval:Protruding-mouth, RNA in situ) PMID:21246659; 1 more
- depdc7a: (Hatching:Long-pec, RNA in situ); (Pharyngula:High-pec, RNA in situ)
- col2a1b: (Segmentation:14-19 somites, RNA in situ) PMID:21723274
- selenom: (Segmentation:26+ somites, RNA in situ); (Pharyngula:Prim-5, RNA in situ); 1 more
- pou3f1: (Pharyngula:Prim-25, RNA in situ)
- cxcl14: (Pharyngula:Prim-25, RNA in situ); (Pharyngula:Prim-5, RNA in situ); 5 more
- hapln2 (hyaluronan and proteoglycan link protein 2): (Pharyngula:Prim-15, RNA in situ); (Segmentation:20-25 somites, RNA in situ); 5 more
- cdkn1bb: (Pharyngula:Prim-15, RNA in situ); (Segmentation:26+ somites, RNA in situ); 5 more
- aimp1a: (Hatching:Long-pec, RNA in situ) PMID:34872004
- pdlim7 (PDZ and LIM domain 7): (Pharyngula:Prim-15, RNA in situ) PMID:17937393; (Larval:Day 4, RNA in situ) PMID:17937393; 1 more
- calr3b: (Pharyngula:Prim-25, RNA in situ); (Pharyngula:Prim-15, RNA in situ)
- fosb: (Larval:Day 4, RNA in situ) PMID:36077499
- hebp2 (heme binding protein 2): (Hatching:Pec-fin, RNA in situ) PMID:21440679
- gadd45aa (growth arrest and DNA damage inducible alpha a): (Hatching:Long-pec, RNA in situ); (Segmentation:26+ somites, RNA in situ); 5 more
- atp2b1a: (Hatching:Long-pec, RNA in situ); (Pharyngula:High-pec, RNA in situ); 6 more
- hars: (Pharyngula:Prim-5, RNA in situ) PMID:31134197
- igfbp3: (Pharyngula:Prim-25, RNA in situ); (Hatching:Pec-fin, RNA in situ) PMID:15550380; 11 more
- cers2b: (Hatching:Long-pec, RNA in situ) PMID:23203913
- emilin1a: (Hatching:Long-pec, RNA in situ); (Pharyngula:High-pec, RNA in situ); 6 more
- fgfr1b: (Pharyngula:Prim-5, RNA in situ) PMID:19733072; (Pharyngula:Prim-15, RNA in situ); 4 more
- kif15: (Hatching:Pec-fin, RNA in situ) PMID:25250533; (Pharyngula:Prim-25, RNA in situ); 1 more
- sb:cb492: (Segmentation:26+ somites, RNA in situ); (Pharyngula:Prim-5, RNA in situ); 1 more
- suv39h1b: (Pharyngula:Prim-25, RNA in situ)
- kcnj10b: (Larval:Day 5, RNA in situ) PMID:23471908; (Hatching:Long-pec, RNA in situ) PMID:34558132
- wwtr1: (Hatching:Long-pec, RNA in situ) PMID:26478012; (Pharyngula:Prim-5, RNA in situ) PMID:26478012
- sox10: (Pharyngula:Prim-5, RNA in situ) PMID:11684650; (Pharyngula:Prim-5, RNA in situ) PMID:24067352; 14 more
- scn8aa: (Hatching:Pec-fin, RNA in situ) PMID:16615064
- hmx4: (Pharyngula:Prim-15, RNA in situ) PMID:20043901; (Segmentation:20-25 somites, RNA in situ) PMID:20043901; 2 more
- wu:fb19a03: (Pharyngula:Prim-25, RNA in situ); (Hatching:Long-pec, RNA in situ)
- surf4l: (Pharyngula:Prim-15, RNA in situ); (Hatching:Long-pec, RNA in situ); 2 more
- plxna1b: (Hatching:Long-pec, RNA in situ) PMID:29107805; (Pharyngula:Prim-25, RNA in situ) PMID:29107805; 3 more
- mcoln1a: (Larval:Protruding-mouth, RNA in situ) PMID:23585356; (Hatching:Long-pec, RNA in situ) PMID:23585356; 2 more
- im:7155004: (Pharyngula:Prim-5, RNA in situ); (Pharyngula:Prim-15, RNA in situ); 5 more
- kctd15a: (Pharyngula:Prim-5, RNA in situ) PMID:22348293; (Hatching:Long-pec, RNA in situ) PMID:22348293
- mvp: (Pharyngula:Prim-5, RNA in situ); (Pharyngula:Prim-25, RNA in situ); 5 more
- ap1b1: (Hatching:Long-pec, RNA in situ) PMID:23593334; (Pharyngula:Prim-5, RNA in situ) PMID:23593334
- rhoab: (Larval:Protruding-mouth, RNA in situ) PMID:16019189; (Larval:Day 4, RNA in situ) PMID:16019189
- pdia6: (Pharyngula:Prim-5, RNA in situ); (Pharyngula:Prim-15, RNA in situ); 5 more
- vcana: (Pharyngula:High-pec, RNA in situ); (Pharyngula:High-pec, RNA in situ) PMID:23441045; 3 more
- bcl2a: (Pharyngula:Prim-5, RNA in situ) PMID:22537491; (Pharyngula:Prim-15, RNA in situ) PMID:22537491
- meis1b: (Pharyngula:Prim-15, RNA in situ); (Pharyngula:Prim-5, RNA in situ); 5 more
- uap1: (Pharyngula:Prim-5, RNA in situ); (Segmentation:20-25 somites, RNA in situ); 5 more
- fzd7b: (Hatching:Long-pec, RNA in situ) PMID:19595791
- cacnb3b: (Pharyngula:Prim-5, RNA in situ) PMID:19035348
- dspa: (Segmentation:20-25 somites, RNA in situ); (Larval:Day 5, RNA in situ) PMID:29522173; 6 more
- tnfsf10l: (Segmentation:26+ somites, RNA in situ); (Hatching:Long-pec, RNA in situ) PMID:16888647; 4 more
- lamb2l (laminin, beta 2-like): (Hatching:Long-pec, RNA in situ) PMID:21246659; (Larval:Protruding-mouth, RNA in situ) PMID:21246659
- tln1 (talin 1): (Hatching:Long-pec, RNA in situ); (Pharyngula:High-pec, RNA in situ)
- neurog1: (Pharyngula:Prim-5, RNA in situ) PMID:25781991; (Pharyngula:Prim-25, RNA in situ) PMID:27791112; 25 more
- atp1a1a.5: (Segmentation:20-25 somites, RNA in situ); (Pharyngula:Prim-25, RNA in situ); 5 more
- ywhaqa: (Hatching:Long-pec, RNA in situ) PMID:17127101
- adipor1a: (Pharyngula:Prim-25, RNA in situ) PMID:18489000
- prom1a: (Hatching:Long-pec, RNA in situ) PMID:20503380; (Pharyngula:Prim-5, RNA in situ) PMID:20503380
- tnfrsfa (tumor necrosis factor receptor superfamily, member a): (Pharyngula:Prim-15, RNA in situ) PMID:16888647; (Hatching:Long-pec, RNA in situ) PMID:16888647
- foxi1 (forkhead box i1): (Segmentation:20-25 somites, RNA in situ); (Pharyngula:Prim-15, RNA in situ); 6 more
- hmx2: (Pharyngula:Prim-5, RNA in situ) PMID:20043901; (Pharyngula:Prim-25, RNA in situ) PMID:20043901; 6 more
- ntn2: (Pharyngula:Prim-5, RNA in situ) PMID:15973704; (Hatching:Long-pec, RNA in situ) PMID:15973704; 1 more
- fsta: (Pharyngula:Prim-5, RNA in situ) PMID:19132125; (Pharyngula:Prim-5, RNA in situ) PMID:19418450; 4 more
- sh3bgr: (Pharyngula:Prim-5, RNA in situ) PMID:27233781
- capsla: (Pharyngula:Prim-15, RNA in situ); (Pharyngula:High-pec, RNA in situ); 5 more
- tcf12: (Larval:Protruding-mouth, RNA in situ) PMID:31188878
- thraa: (Pharyngula:Prim-5, RNA in situ) PMID:24877564
- slc43a1a: (Pharyngula:High-pec, RNA in situ); (Hatching:Long-pec, RNA in situ)
- tjp3: (Hatching:Long-pec, RNA in situ); (Segmentation:26+ somites, RNA in situ); 6 more
- kdm6bb: (Pharyngula:Prim-5, RNA in situ) PMID:28372944
- appa: (Pharyngula:Prim-5, RNA in situ) PMID:11862463; (Pharyngula:Prim-15, RNA in situ) PMID:34580355
- phf8: (Hatching:Long-pec, RNA in situ) PMID:33330448; (Pharyngula:Prim-15, RNA in situ) PMID:33330448
- nup88: (Pharyngula:Prim-25, RNA in situ); (Pharyngula:Prim-5, RNA in situ)
- lzts2a: (Hatching:Long-pec, RNA in situ) PMID:22057270
- otx2a: (Pharyngula:High-pec, RNA in situ); (Segmentation:26+ somites, RNA in situ); 9 more
- sfrp5: (Pharyngula:Prim-5, RNA in situ); (Pharyngula:Prim-5, RNA in situ) PMID:16504595; 8 more
- lama2: (Hatching:Long-pec, RNA in situ) PMID:21246659
- fkrp: (Pharyngula:Prim-15, RNA in situ) PMID:18632251
- daw1: (Segmentation:14-19 somites, RNA in situ) PMID:20568242
- ptbp1b: (Segmentation:20-25 somites, RNA in situ); (Pharyngula:Prim-25, RNA in situ); 3 more
- si:dkey-40c11.2 (si:dkey-40c11.2): (Segmentation:26+ somites, RNA in situ); (Segmentation:20-25 somites, RNA in situ); 1 more
- arhgap17a: (Pharyngula:Prim-5, RNA in situ); (Hatching:Long-pec, RNA in situ); 5 more
- snip1: (Pharyngula:Prim-15, RNA in situ) PMID:21831412; (Segmentation:26+ somites, RNA in situ) PMID:21831412
- sb:cb122: (Segmentation:20-25 somites, RNA in situ); (Pharyngula:Prim-15, RNA in situ); 3 more
- alas1: (Pharyngula:Prim-15, RNA in situ); (Segmentation:20-25 somites, RNA in situ); 5 more
- shrprbck1r: (Hatching:Long-pec, RNA in situ) PMID:20956555; (Pharyngula:Prim-15, RNA in situ) PMID:20956555
- mns1: (Segmentation:20-25 somites, RNA in situ); (Pharyngula:Prim-5, RNA in situ); 3 more
- ntrk3a: (Pharyngula:Prim-5, RNA in situ) PMID:29322524
- ywhah (tyrosine 3-monooxygenase/tryptophan 5-monooxygenase activation protein, eta polypeptide): (Pharyngula:Prim-5, RNA in situ) PMID:17127101
- cdc25b: (Pharyngula:Prim-5, RNA in situ) PMID:17969147; (Segmentation:20-25 somites, RNA in situ) PMID:17969147; 1 more
- alpi.1 (alkaline phosphatase, intestinal, tandem duplicate 1): (Pharyngula:High-pec, RNA in situ); (Hatching:Long-pec, RNA in situ)
- slc2a10: (Larval:Protruding-mouth, RNA in situ) PMID:21553381; (Hatching:Long-pec, RNA in situ) PMID:21553381
- sox21a: (Pharyngula:Prim-25, RNA in situ); (Pharyngula:Prim-5, RNA in situ) PMID:21492149; 4 more
- rplp0: (Larval:Protruding-mouth, RNA in situ)
- sp5l: (Pharyngula:Prim-25, RNA in situ); (Segmentation:14-19 somites, RNA in situ) PMID:36244503; 4 more
- siah2l: (Hatching:Long-pec, RNA in situ) PMID:12915316; (Larval:Protruding-mouth, RNA in situ) PMID:12915316
- rgcc: (Pharyngula:High-pec, RNA in situ); (Hatching:Long-pec, RNA in situ)
- fat1a: (Segmentation:20-25 somites, RNA in situ); (Pharyngula:High-pec, RNA in situ) PMID:15749076; 7 more
- pcdh10b: (Pharyngula:Prim-15, RNA in situ) PMID:16261626
- tiparp (TCDD-inducible poly(ADP-ribose) polymerase): (Pharyngula:Prim-25, RNA in situ); (Pharyngula:Prim-15, RNA in situ); 5 more
- sh3bgrl3: (Pharyngula:Prim-5, RNA in situ) PMID:27233781; (Hatching:Long-pec, RNA in situ) PMID:27233781
- wipf3: (Segmentation:26+ somites, RNA in situ); (Segmentation:20-25 somites, RNA in situ); 3 more
- pthlha: (Larval:Protruding-mouth, RNA in situ) PMID:22761277
- plag1: (Pharyngula:Prim-5, RNA in situ) PMID:16378757; (Pharyngula:Prim-25, RNA in situ) PMID:16378757; 2 more
- copb2 (coat protein complex I subunit beta 2): (Hatching:Long-pec, RNA in situ); (Pharyngula:High-pec, RNA in situ)
- col1a1a: (Hatching:Long-pec, RNA in situ) PMID:20102740
- cldnb: (Pharyngula:Prim-25, RNA in situ); (Pharyngula:Prim-15, RNA in situ); 7 more
- ckbb: (Segmentation:26+ somites, RNA in situ); (Pharyngula:Prim-25, RNA in situ); 3 more
- wnt3: (Larval:Day 6, RNA in situ) PMID:19452545; (Larval:Day 4, RNA in situ) PMID:19452545
- mical2b: (Segmentation:26+ somites, RNA in situ); (Pharyngula:Prim-15, RNA in situ); 5 more
- slc4a4b: (Pharyngula:Prim-5, RNA in situ) PMID:21123736
- dll4: (Pharyngula:Prim-5, RNA in situ) PMID:17251261
- odad1: (Pharyngula:Prim-5, RNA in situ); (Segmentation:26+ somites, RNA in situ); 3 more
- ccn1l1: (Pharyngula:High-pec, RNA in situ); (Hatching:Pec-fin, RNA in situ) PMID:20503371; 2 more
- clic4: (Segmentation:20-25 somites, cDNA clone) PMID:17541769; (Pharyngula:Prim-5, cDNA clone) PMID:17541769; 1 more
- csad: (Hatching:Long-pec, RNA in situ) PMID:22907836
- matn4: (Segmentation:20-25 somites, RNA in situ); (Pharyngula:Prim-5, RNA in situ); 1 more
- pou3f3b: (Pharyngula:Prim-15, RNA in situ) PMID:32338604; (Pharyngula:Prim-15, RNA in situ) PMID:23166517; 4 more
- mapk14a: (Pharyngula:Prim-5, RNA in situ) PMID:16774848; (Pharyngula:High-pec, RNA in situ) PMID:16774848
- igf1 (insulin like growth factor 1): (Segmentation:14-19 somites, RNA in situ) PMID:24929032; (Larval:Protruding-mouth, RNA in situ) PMID:24929032
- sbno2a: (Pharyngula:Prim-5, RNA in situ) PMID:20503374
- perp: (Pharyngula:Prim-5, RNA in situ) PMID:15529176
- mapk12a: (Hatching:Long-pec, RNA in situ) PMID:16774848
- glud1b: (Pharyngula:Prim-25, RNA in situ)
- otop1: (Segmentation:20-25 somites, RNA in situ); (Larval:Protruding-mouth, RNA in situ) PMID:15581873; 8 more
- esrp1: (Pharyngula:Prim-5, RNA in situ) PMID:29180615
- fzd2: (Hatching:Long-pec, RNA in situ); (Pharyngula:High-pec, RNA in situ)
- cyp1a: (Pharyngula:High-pec, RNA in situ); (Hatching:Long-pec, RNA in situ)
- meig1 (meiosis/spermiogenesis associated 1): (Pharyngula:Prim-15, RNA in situ); (Segmentation:26+ somites, RNA in situ); 5 more
- wls: (Pharyngula:High-pec, RNA in situ); (Pharyngula:Prim-15, RNA in situ); 2 more
- lmo7a: (Hatching:Long-pec, RNA in situ) PMID:19035355
- zswim5: (Pharyngula:Prim-5, RNA in situ); (Segmentation:20-25 somites, RNA in situ); 1 more
- irx4b: (Pharyngula:Prim-5, RNA in situ) PMID:31943068
- ezrb: (Pharyngula:Prim-15, RNA in situ); (Segmentation:26+ somites, RNA in situ); 5 more
- pdia5: (Hatching:Long-pec, RNA in situ); (Pharyngula:Prim-5, RNA in situ); 3 more
- igfbp5b: (Pharyngula:Prim-25, RNA in situ) PMID:20081093
- spry1: (Segmentation:26+ somites, RNA in situ) PMID:18729221
- ctbp2l: (Pharyngula:Prim-5, RNA in situ) PMID:21350006; (Segmentation:20-25 somites, RNA in situ) PMID:21350006
- cdr2l: (Segmentation:26+ somites, RNA in situ); (Pharyngula:Prim-5, RNA in situ); 1 more
- fsd1l (fibronectin type III and SPRY domain containing 1 like): (Pharyngula:Prim-25, RNA in situ); (Hatching:Long-pec, RNA in situ); 5 more
- brd2a: (Pharyngula:Prim-5, RNA in situ) PMID:18402692; (Pharyngula:High-pec, RNA in situ) PMID:18402692
- irx1b: (Segmentation:14-19 somites, RNA in situ) PMID:16217788; (Pharyngula:Prim-5, RNA in situ) PMID:16217788; 3 more
- celsr1a (cadherin EGF LAG seven-pass G-type receptor 1a): (Pharyngula:Prim-5, RNA in situ) PMID:35213071; (Pharyngula:Prim-15, RNA in situ) PMID:35213071
- sox7 (SRY-box transcription factor 7): (Pharyngula:Prim-5, RNA in situ) PMID:18094332
- insm1a: (Hatching:Long-pec, RNA in situ) PMID:16487754
- pmp22b: (Pharyngula:Prim-5, RNA in situ)
- rhpn2: (Pharyngula:Prim-5, RNA in situ); (Segmentation:26+ somites, RNA in situ); 5 more
- jag2b: (Pharyngula:Prim-25, RNA in situ) PMID:15830385; (Hatching:Long-pec, RNA in situ) PMID:15830385; 2 more
- hdlbpa: (Pharyngula:Prim-15, RNA in situ); (Pharyngula:Prim-25, RNA in situ); 2 more
- plk1: (Pharyngula:High-pec, RNA in situ); (Hatching:Long-pec, RNA in situ)
- cercam: (Pharyngula:High-pec, RNA in situ); (Hatching:Long-pec, RNA in situ)
- sec31a: (Hatching:Long-pec, RNA in situ); (Pharyngula:High-pec, RNA in situ)
- aplnra: (Segmentation:14-19 somites, RNA in situ) PMID:17085078
- ngfb: (Segmentation:20-25 somites, RNA in situ); (Pharyngula:High-pec, RNA in situ); 5 more
- arrdc1a: (Segmentation:26+ somites, RNA in situ); (Pharyngula:Prim-15, RNA in situ); 3 more
- hsp90b1: (Pharyngula:Prim-5, RNA in situ); (Pharyngula:Prim-25, RNA in situ); 3 more
- si:dkey-172h23.2: (Pharyngula:Prim-15, RNA in situ); (Segmentation:26+ somites, RNA in situ); 5 more
- limk1a: (Hatching:Long-pec, RNA in situ) PMID:17300993
- unc119b: (Larval:Day 4, RNA in situ) PMID:31055152
- mcf2lb: (Pharyngula:Prim-25, RNA in situ); (Segmentation:26+ somites, RNA in situ); 5 more
- neurod4: (Pharyngula:Prim-5, RNA in situ) PMID:21205785
- nfe2: (Pharyngula:Prim-15, RNA in situ); (Pharyngula:High-pec, RNA in situ); 5 more
- id:ibd2270: (Pharyngula:Prim-5, RNA in situ)
- gata2a: (Pharyngula:High-pec, RNA in situ); (Pharyngula:Prim-15, RNA in situ); 5 more
- id:ibd5045: (Pharyngula:Prim-5, RNA in situ)
- jag1b: (Segmentation:20-25 somites, RNA in situ) PMID:15830385; (Pharyngula:Prim-5, RNA in situ) PMID:15830385
- plod3: (Pharyngula:High-pec, RNA in situ); (Hatching:Long-pec, RNA in situ)
- hpdb: (Pharyngula:High-pec, RNA in situ); (Pharyngula:Prim-25, RNA in situ); 5 more
- sall1a: (Hatching:Pec-fin, RNA in situ) PMID:12590351
- gfi1aa: (Pharyngula:Prim-15, RNA in situ); (Pharyngula:Prim-5, RNA in situ) PMID:32814237; 6 more
- tgfb2: (Larval:Protruding-mouth, RNA in situ)
- snai1b: (Pharyngula:Prim-15, RNA in situ) PMID:19132125
- hsf1: (Pharyngula:Prim-25, RNA in situ) PMID:16938384; (Hatching:Pec-fin, RNA in situ) PMID:16938384
- rrm2b: (Larval:Day 5, RNA in situ) PMID:21194559; (Larval:Protruding-mouth, RNA in situ) PMID:21194559
- bmper: (Pharyngula:Prim-15, RNA in situ) PMID:19007769; (Pharyngula:Prim-25, RNA in situ) PMID:16439480; 4 more
- sh3gl1b: (Larval:Day 5, RNA in situ) PMID:18413315; (Pharyngula:High-pec, RNA in situ); 3 more
- kank4: (Hatching:Long-pec, RNA in situ) PMID:27292017; (Pharyngula:Prim-5, RNA in situ) PMID:27292017
- mmp11a: (Larval:Day 4, immunohistochemistry) PMID:31816958; (Larval:Protruding-mouth, immunohistochemistry) PMID:31816958
- ube2m: (Larval:Protruding-mouth, RNA in situ); (Hatching:Long-pec, RNA in situ)
- nr2f1b: (Segmentation:14-19 somites, RNA in situ) PMID:22836912; (Pharyngula:Prim-5, RNA in situ) PMID:22836912; 1 more
- dnaja: (Pharyngula:Prim-5, RNA in situ); (Segmentation:20-25 somites, RNA in situ); 5 more
- pknox1.1: (Larval:Protruding-mouth, RNA in situ) PMID:14711874
- rab11fip4a: (Pharyngula:Prim-15, RNA in situ) PMID:16457799
- tmc2b: (Larval:Day 4, RNA in situ) PMID:42031255; (Pharyngula:Prim-5, RNA in situ) PMID:42031255; 2 more
- sema3e (sema domain, immunoglobulin domain (Ig), short basic domain, secreted, (semaphorin) 3E): (Larval:Protruding-mouth, RNA in situ) PMID:19422817; (Pharyngula:Prim-25, RNA in situ) PMID:31464029; 1 more
- mafbb: (Pharyngula:Prim-15, RNA in situ); (Pharyngula:Prim-25, RNA in situ); 3 more
- tgfb1a: (Pharyngula:Prim-5, RNA in situ) PMID:25603803
- crim1: (Pharyngula:Prim-5, RNA in situ) PMID:16524703

Further genes annotated to more specific terms (20):
apoa1b, eef1a1a, dre-mir-96, ucmaa, foxj1a, h2ax, si:ch211-80h18.1, cnmd, cog4, serpina1, cobl, cdh11, gpc1a, si:ch73-368j24.7, otogl, coch, serpini1, phex, eno1a, zgc:194210
